Gene list: MP_PROLONGED_PR_INTERVAL
Species: Mus musculus
Database: MSigDB 2026.2.Mm, Mammalian Phenotype Ontology
Description: increase in the length of time between the beginning of atrial depolarization and the beginning of ventricular depolarization, measured by the interval from the beginning of the P wave to the beginning of the QRS complex
Exact source: MP:0003896

Members (38):
- Xirp2 (xin actin-binding repeat containing 2)
- Synpo2 (synaptopodin 2)
- Slc5a10 (solute carrier family 5 (sodium/glucose cotransporter), member 10)
- Egfr (epidermal growth factor receptor)
- Lemd2 (LEM domain containing 2)
- Eml4 (echinoderm microtubule associated protein like 4)
- Scn5a (sodium channel, voltage-gated, type V, alpha)
- Dennd5b (DENN domain containing 5B)
- Barx1 (BarH-like homeobox 1)
- Rab33b (RAB33B, member RAS oncogene family)
- Hadhb (hydroxyacyl-CoA dehydrogenase trifunctional multienzyme complex subunit beta)
- Usp53 (ubiquitin specific peptidase 53)
- Cbl (Cbl proto-oncogene)
- Mir208a (microRNA 208a)
- Lamp2 (lysosomal-associated membrane protein 2)
- Syne1 (spectrin repeat containing, nuclear envelope 1)
- Mrpl39 (mitochondrial ribosomal protein L39)
- Gja5 (gap junction protein, alpha 5)
- Ighmbp2 (immunoglobulin mu DNA binding protein 2)
- Srsf5 (serine and arginine-rich splicing factor 5)
- Kcnq1 (potassium voltage-gated channel, subfamily Q, member 1)
- Eya3 (EYA transcriptional coactivator and phosphatase 3)
- Dmpk (dystrophia myotonica-protein kinase)
- Vegfb (vascular endothelial growth factor B)
- Gsk3b (glycogen synthase kinase 3 beta)
- Epha3 (Eph receptor A3)
- Emd (emerin)
- Tbx5 (T-box 5)
- Rbm20 (RNA binding motif protein 20)
- Fbxw18 (F-box and WD-40 domain protein 18)
- Nkx2-5 (NK2 homeobox 5)
- Cacna1d (calcium channel, voltage-dependent, L type, alpha 1D subunit)
- Il2ra (interleukin 2 receptor, alpha chain)
- Myo6 (myosin VI)
- Gja1 (gap junction protein, alpha 1)
- Lmna (lamin A)
- Sdk1 (sidekick cell adhesion molecule 1)
- Snca (synuclein, alpha)
